Organism: Mus musculus
Source: miEAA, GO Annotations indirect mature

microRNAs (12):
mmu-miR-1934-5p, mmu-miR-3089-5p, mmu-miR-139-5p, mmu-miR-804, mmu-miR-759, mmu-miR-339-5p, mmu-miR-3082-5p, mmu-miR-5135, mmu-miR-1195, mmu-miR-10a-5p, mmu-miR-665-3p, mmu-miR-10b-5p

microRNA set: tRNA aminoacylation (GO:0043039)
